melanosome organization
Homo sapiens, miEAA, miRPathDB GO Biological process mature

microRNAs (3):
- hsa-miR-1-3p
- hsa-miR-218-5p
- hsa-miR-429
